Generalized myoclonic seizures
Homo sapiens, DisGeNET, all sources

UMLS: C4021759
Class: Disease or Syndrome

Score 0.1 to 0.3 (104):
MT-TK ADSL ASAH1 ALDH7A1 BTD BUB1B CAMK2A CHD2 DNM1 GABRA1 GABRB3 GABRD GABRG2 GAMT GBA1 GCK GLB1 GRN INS PDX1 KCNC1 KCNJ11 MT-ATP6 MT-ND1 MT-ND2
MT-ND3 MT-ND4 MT-ND5 MT-ND6 NR4A2 MT-TF MT-TH MT-TI MT-TL1 MT-TP MT-TQ MT-TS1 MT-TS2 MT-TV MT-TW NDUFA1 PIGA PLAGL1 PPP3CA MAPK10 SCN1A SCN1B SCN2A SCN9A SDHA
SDHB SDHD SMS STAT3 CDKL5 STXBP1 ABCC8 ALDH5A1 EPM2A DPM2 AP3D1 DNM1L SLC25A15 CPLX1 AFG3L2 CILK1 CUX2 PHGDH YARS2 IER3IP1 PCDH12 TRIT1 NDE1 NGLY1 PRDM8
HYMAI TBC1D24 SLC12A5 PCDH19 HACE1 MBOAT7 CARS2 SLC25A22 DHDDS LNPK TRAPPC9 ADGRV1 STX1B NACC1 EFHC1 NUS1 PRICKLE1 SIK1 KCTD7 ARX BRAT1 MFSD8 NEXMIF KCNT2 ZFP57
HCN1 NHLRC1 SAMD12 SDHAF1

Score below 0.1, mostly text-mined (1):
TK2
